Organism: Bos taurus
Source: Gene Ontology annotations
Aspect: cellular component
Evidence codes: IBA biological aspect of ancestor; IEA electronic annotation

Genes annotated directly (6):
- GTF3C5: part of, IEA
- GTF3C4: part of, IEA
- GTF3C1: part of, IEA; IBA
- GTF3C2: part of, IBA; IEA
- GTF3C6: part of, IEA
- GTF3C3: part of, IBA; IEA

GO term: transcription factor TFIIIC complex
A heterotrimeric transcription factor complex that is involved in regulating transcription from RNA polymerase III (Pol III) promoters. TFIIIC contains three conserved subunits that associate with the proximal Pol III promoter element, and additional subunits that associate with sequence elements downstream of the promoter and are more diverged among species. It also functions as a boundary element to partition genome content into distinct domains outside Pol III promoter regions.
Identifier: GO:0000127
Parent terms: is a RNA polymerase III transcription regulator complex
